cellular response to epidermal growth factor stimulus
Homo sapiens, miEAA, miRPathDB GO Biological process mature

microRNAs (25):
- hsa-miR-133a-3p
- hsa-miR-125a-5p
- hsa-miR-183-5p
- hsa-miR-18a-5p
- hsa-miR-6732-5p
- hsa-miR-199a-5p
- hsa-miR-133b
- hsa-miR-423-5p
- hsa-miR-185-5p
- hsa-miR-378a-3p
- hsa-miR-30c-5p
- hsa-miR-133a-5p
- hsa-miR-429
- hsa-miR-27a-5p
- hsa-miR-34a-5p
- hsa-miR-200c-3p
- hsa-miR-96-5p
- hsa-miR-625-3p
- hsa-miR-125b-5p
- hsa-miR-200b-3p
- hsa-miR-138-5p
- hsa-miR-494-3p
- hsa-miR-100-5p
- hsa-miR-124-3p
- hsa-miR-506-3p
